Set: MP:0008528 polycystic kidney
Species: Mus musculus
Database: Enrichr library MGI Mammalian Phenotype 2017
Set type: genes associated with a phenotype

Genes (45):
Agtr2 Bcl2 Bicc1 Bmp10 Bmp4 Bmp7 C16ORF89 Cib2 Cntrl Crb3 Cxcr4 Dctn5 Dnah11 Dnm2 Dspp Efna5 Ephb4 Fmn1 Glis3 Grip1 Hmx2 Ift88 Inpp5e Lama5 Lgr4
Lin7c Ltbp1 Mapk7 Mapt Mks1 Mmachc Mtss1 Nek1 Nek8 Nphp3 Pkd1 Pkd2 Qrich1 Rnd3 Robo1 Sdccag8 Slit2 Tmem67 Ttc21b Wwtr1
